GO term: glutamate formimidoyltransferase activity
Species: Xenopus laevis
Database: Gene Ontology annotations
Description: Catalysis of the reaction: 5-formimidoyltetrahydrofolate + L-glutamate = tetrahydrofolate + N-formimidoyl-L-glutamate.
Identifier: GO:0030409
Synonyms: glutamate formiminotransferase activity
Parent terms: is a hydroxymethyl-, formyl- and related transferase activity
Aspect: molecular function
Evidence codes: IEA electronic annotation

Genes annotated directly (1):
- ftcd.L (formimidoyltransferase cyclodeaminase L homeolog): enables, IEA
